Relations of Homo sapiens SOX5 in curated interaction databases, through Pathway Commons

SOX5 interacts with ACAD11 (BioGRID) [PMID 33961781]; ANKRD40 (IntAct/BioGRID) [PMID 28514442, 33961781]; APP (BioGRID) [PMID 21832049]; ARID4B (IntAct/BioGRID) [PMID 35140242]; ARID5A (IntAct/BioGRID) [PMID 21516116, 25416956]; ATAD3A (IntAct/BioGRID) [PMID 35140242]; ATF7IP (IntAct/BioGRID) [PMID 35140242]; ATXN1L (IntAct/BioGRID) [PMID 35140242]; BCL7A (IntAct/BioGRID) [PMID 35140242]; BCOR (IntAct/BioGRID) [PMID 35140242]; BIRC7 (IntAct/BioGRID) [PMID 32296183]; BRMS1L (IntAct/BioGRID) [PMID 35140242]; CAMK2A (IntAct/BioGRID) [PMID 32296183]; CAPRIN1 (IntAct/BioGRID) [PMID 35140242]; CBX8 (IntAct/BioGRID) [PMID 25416956]; CCAR2 (IntAct/BioGRID) [PMID 35140242]; CDC23 (IntAct/BioGRID) [PMID 25416956]; CDC25A (IntAct/BioGRID) [PMID 21988832]; CDK6 (IntAct/BioGRID) [PMID 22094256]; CEP85 (IntAct/BioGRID) [PMID 26186194, 28514442, 33961781]; CHD3 (IntAct/BioGRID) [PMID 35140242]; CHD6 (IntAct/BioGRID) [PMID 35140242]; CHD7 (IntAct/BioGRID) [PMID 35140242]; CIC (IntAct/BioGRID) [PMID 35140242]; CPVL (IntAct/BioGRID) [PMID 35140242].
SOX5 interacts with CRX (IntAct/BioGRID) [PMID 25416956, 31515488, 32296183]; CUX1 (IntAct/BioGRID) [PMID 35140242]; DACH1 (IntAct/BioGRID) [PMID 35140242]; DBN1 (IntAct/BioGRID) [PMID 35140242]; DCAF7 (IntAct/BioGRID) [PMID 35140242]; EWSR1 (IntAct/BioGRID) [PMID 35140242]; FEV (IntAct/BioGRID) [PMID 35140242]; FLOT1 (IntAct/BioGRID) [PMID 35140242]; FLOT2 (IntAct/BioGRID) [PMID 35140242]; FOXC1 (IntAct/BioGRID) [PMID 35140242]; FOXK1 (IntAct/BioGRID) [PMID 35140242]; FOXP1 (IntAct/BioGRID) [PMID 35140242]; FOXP4 (IntAct/BioGRID) [PMID 35140242]; FTH1 (IntAct/BioGRID) [PMID 21988832]; FXR1 (IntAct/BioGRID) [PMID 21653829]; G3BP1 (IntAct/BioGRID) [PMID 35140242]; GATAD2A (IntAct/BioGRID) [PMID 35140242]; GSE1 (IntAct/BioGRID) [PMID 35140242]; HMG20A (IntAct/BioGRID) [PMID 35140242]; HMG20B (IntAct/BioGRID) [PMID 35140242]; HNF1B (BioGRID) [PMID 35140242]; IGF2BP1 (IntAct/BioGRID) [PMID 35140242]; ILF2 (IntAct/BioGRID) [PMID 35140242]; IRF2BPL (IntAct/BioGRID) [PMID 35140242]; KAT5 (IntAct/BioGRID) [PMID 25416956].
SOX5 interacts with KDM2B (IntAct/BioGRID) [PMID 35140242]; KIF14 (BioGRID) [PMID 31586073]; KIFC3 (IntAct/BioGRID) [PMID 25416956, 32296183]; KLF16 (IntAct/BioGRID) [PMID 35140242]; KLF3 (IntAct/BioGRID) [PMID 35140242]; KLF8 (IntAct/BioGRID) [PMID 35140242]; KLHL9 (BioGRID) [PMID 33961781]; KMT2D (IntAct/BioGRID) [PMID 35140242]; L3MBTL3 (IntAct/BioGRID) [PMID 35140242]; LARS1 (IntAct/BioGRID) [PMID 35140242]; LHX3 (IntAct/BioGRID) [PMID 35140242]; LIN54 (IntAct/BioGRID) [PMID 35140242]; LMO1 (IntAct/BioGRID) [PMID 21516116, 25416956]; LMO2 (IntAct/BioGRID) [PMID 25416956]; LSM14A (IntAct/BioGRID) [PMID 35140242]; MAGED1 (IntAct/BioGRID) [PMID 32296183]; MBD2 (IntAct/BioGRID) [PMID 35140242]; MED27 (IntAct/BioGRID) [PMID 21988832]; MORN3 (IntAct/BioGRID) [PMID 25416956]; MRPS12 (IntAct/BioGRID) [PMID 35140242]; MRPS34 (IntAct/BioGRID) [PMID 35140242]; MSANTD2 (IntAct/BioGRID) [PMID 35140242]; MSX2 (IntAct/BioGRID) [PMID 32296183]; MTA3 (IntAct/BioGRID) [PMID 35140242]; NCOR1 (IntAct/BioGRID) [PMID 35140242].
SOX5 interacts with NCOR2 (IntAct/BioGRID) [PMID 35140242]; NFIA (IntAct/BioGRID) [PMID 35140242]; NFIB (IntAct/BioGRID) [PMID 35140242]; NFIC (IntAct/BioGRID) [PMID 35140242]; NFIX (BioGRID) [PMID 35140242]; PABPN1 (IntAct/BioGRID) [PMID 35140242]; PAX5 (BioGRID) [PMID 35140242]; PAX6 (IntAct/BioGRID) [PMID 35140242]; PCGF1 (IntAct/BioGRID) [PMID 35140242]; PGAM2 (BioGRID) [PMID 33961781]; PHB2 (IntAct/BioGRID) [PMID 35140242]; PIAS2 (IntAct/BioGRID) [PMID 32296183]; PKM (IntAct) [PMID 24606918]; POGZ (IntAct/BioGRID) [PMID 35140242]; POLDIP3 (IntAct/BioGRID) [PMID 35140242]; POU2F1 (IntAct/BioGRID) [PMID 35140242]; PPIL2 (IntAct/BioGRID) [PMID 35140242]; PROSER1 (IntAct/BioGRID) [PMID 35140242]; PRR20A (BioGRID) [PMID 25416956]; PRR20B (BioGRID) [PMID 25416956]; PRR20C (IntAct/BioGRID) [PMID 25416956]; PRR20D (BioGRID) [PMID 25416956]; PRR20E (BioGRID) [PMID 25416956]; PRRC2A (IntAct/BioGRID) [PMID 35140242]; PRRC2C (IntAct/BioGRID) [PMID 35140242].
SOX5 interacts with PYGO2 (IntAct/BioGRID) [PMID 35140242]; QSER1 (IntAct/BioGRID) [PMID 35140242]; RBM28 (IntAct/BioGRID) [PMID 35140242]; RBM33 (IntAct/BioGRID) [PMID 35140242]; RCOR1 (BioGRID) [PMID 33961781]; RCOR3 (IntAct/BioGRID) [PMID 35140242]; RGPD8 (BioGRID) [PMID 33961781]; RNF4 (IntAct/BioGRID) [PMID 32296183]; RPL39 (BioGRID) [PMID 35140242]; RPS11 (IntAct/BioGRID) [PMID 35140242]; RPS13 (IntAct/BioGRID) [PMID 35140242]; RPS17 (IntAct/BioGRID) [PMID 35140242]; RPS2 (IntAct/BioGRID) [PMID 21988832]; S100A2 (BioGRID) [PMID 33961781]; SAP130 (IntAct/BioGRID) [PMID 35140242]; SATB1 (IntAct/BioGRID) [PMID 35140242]; SATB2 (IntAct/BioGRID) [PMID 35140242]; SEC13 (IntAct/BioGRID) [PMID 35140242]; SHOX (IntAct) [PMID 21262861]; SMAD1 (BIND/IntAct/BioGRID/HPRD) [PMID 15231748]; SMAD5 (BIND/IntAct/BioGRID/HPRD) [PMID 15231748]; SMAD7 (BIND/IntAct/BioGRID/HPRD) [PMID 15231748]; SMCHD1 (IntAct/BioGRID) [PMID 35140242]; SOX1 (IntAct/BioGRID) [PMID 28514442, 33961781]; SOX11 (IntAct/BioGRID) [PMID 28514442, 33961781].
SOX5 interacts with SOX13 (IntAct/BioGRID) [PMID 28514442, 33961781, 35140242]; SOX2 (BioGRID) [PMID 21532573]; SOX6 (IntAct/BioGRID/HPRD) [PMID 9755172, 28514442, 33961781]; SOX7 (IntAct) [PMID 35016035]; SP7 (IntAct/BioGRID) [PMID 35140242]; SPRED1 (IntAct) [PMID 32814053]; SSBP1 (IntAct/BioGRID) [PMID 35140242]; SUMO1P1 (IntAct/BioGRID) [PMID 25416956]; TAF6 (BioGRID) [PMID 23884650]; TBL1X (IntAct/BioGRID) [PMID 35140242]; TBR1 (IntAct/BioGRID) [PMID 35140242]; TCF20 (IntAct/BioGRID) [PMID 35140242]; TENT5B (IntAct/BioGRID) [PMID 25416956]; TEX11 (IntAct/BioGRID) [PMID 32296183]; TFAM (IntAct/BioGRID) [PMID 35140242]; TLE1 (IntAct/BioGRID) [PMID 35140242]; TLE5 (IntAct/BioGRID) [PMID 25416956, 32296183, 35140242]; TPM4 (IntAct/BioGRID) [PMID 35140242]; TRAF2 (IntAct/BioGRID) [PMID 32296183]; TRIM24 (IntAct/BioGRID) [PMID 35140242]; TRPS1 (IntAct/BioGRID) [PMID 35140242]; TSHZ3 (IntAct/BioGRID) [PMID 35140242]; TTC1 (IntAct/BioGRID) [PMID 21988832]; UBE2I (BioGRID) [PMID 32296183]; UQCRFS1 (IntAct/BioGRID) [PMID 21988832].
SOX5 interacts with VPS72 (IntAct/BioGRID) [PMID 35140242]; XRN2 (IntAct/BioGRID) [PMID 35140242]; ZBTB26 (IntAct/BioGRID) [PMID 32296183]; ZFHX3 (IntAct/BioGRID) [PMID 35140242]; ZFHX4 (IntAct/BioGRID) [PMID 35140242]; ZHX1 (IntAct/BioGRID) [PMID 35140242]; ZHX2 (IntAct/BioGRID) [PMID 35140242]; ZHX3 (IntAct/BioGRID) [PMID 35140242]; ZMYM4 (IntAct/BioGRID) [PMID 35140242]; ZNF503 (IntAct/BioGRID) [PMID 35140242]; ZNF521 (IntAct/BioGRID) [PMID 35140242]; ZNF581 (IntAct/BioGRID) [PMID 25416956]; ZNF608 (IntAct/BioGRID) [PMID 35140242]; ZNF609 (IntAct/BioGRID) [PMID 35140242]; ZNF7 (BioGRID) [PMID 33961781].